Organism: Homo sapiens
Source: Harmonizome dataset Achilles Cell Line Gene Essentiality Profiles
Set type: cell line
Association: gene-cell line associations by sensitivity of cell line to gene knockdown
Measurement: relative cell proliferation

Increased fitness (360):
CLIC2 PRG2 PLEKHG3 ARAP1 ATG4B INPP5D MMP23B WSB2 SBK1 ATG4C GABBR2 INPP5K ATN1 SERHL C11orf24 NKX2-5 CSF3 NONO PPP1R16B TTC23 KCNA6 OR10J1 SLC25A13 TXN TLR5
ERCC1 GUCY1A2 IFI30 SPRED2 ZNF747 SYT3 PLEKHA5 PDE6C PCDHGB1 PLIN3 BLOC1S1-RDH5 LONP1 NME7 CCNT1 PCDHGC3 ACHE OR2T12 TASP1 IFI16 EMD CCL19 ZFP62 ELAVL2 GABRB2 TULP4
IQGAP2 ATPAF2 SERHL2 EMP2 USF2 MRPL12 CD47 SLC39A5 KIR2DL2 RORA ZNF324 BCL9L MMP23A SLC27A5 HSD3BP4 KCNK4 PSMD5 IGFBP6 COX7B2 CNP OR52W1 DPM2 PIGR B4GALT7 TWIST1
ZNF8 CACNG2 EGR1 CRYAA BRF2 ZNF688 TNFAIP8 PDGFRA AAK1 ADRB2 CD79A SYNJ2 VPS29 LIPE CLEC3B ZNF461 ING2 LSR ZNF655 PRKCZ CABP4 KCNJ4 ZNF665 ARHGDIB KIR3DL3
PDIA6 RPP25 GCKR NAA15 SMAD5 ZNF563 ZNFX1 ZNF57 ZNF41 HAUS1 BTNL3 PRSS48 ZNF626 GPR142 FCGBP UMODL1 PDE1A LYVE1 CHST1 ITGA2B KLK4 TUFT1 PSMF1 CHD2 TAP2
FANCD2 CYP3A43 NRDC ZP3 KRT79 EPHB1 ELF1 JMJD6 PPP3CB SLAMF7 CAP1 MCM4 E2F3 GABPB1 COX6B1 SCO2 DCLRE1C TAS2R42 PSMB5 ARL13B NECAB2 UGGT1 SLC16A7 UNKL SLC2A3
NELL1 TCF7 ATP6V0A1 AEBP1 GSK3B ETNK1 KIF13B CSAD EHHADH IFNA21 R3HDM2 FXN SLC35D4 PPME1 TIMM50 NME1-NME2 BRCA1 QRSL1 GFPT1 LRP12 SPIB ANAPC16 KRTAP10-5 IFT27 FZD8
SULT1A1 FOSL2 CALML4 DDX51 BOK KCNV1 TP73 CNGA3 SLC16A12 PRPSAP1 AKR1E2 MS4A4A WDR54 USP17L5 IL27RA ELP3 DMBT1 HPCAL1 GPX6 SPTAN1 SOX5 ITGA3 GRB2 NF1 MAP2
MAP4K2 AIFM3 ZNF546 BAG1 BATF2 LAMA3 CHST10 CYP2C9 PRDM5 LOXL4 PPIA ABHD11 JMJD7-PLA2G4B AP3S2 ERF KIR2DS1 BST1 PPID P2RY10 NAT8 ATP5MF-PTCD1 TRPM6 PTAFR TRPV3 AMDHD1
AANAT SOX7 TRIM7 HMOX2 FPGS ADGRE1 PSMD12 CBX7 AGTRAP FASN POLN RBBP6 ALG6 ZNF84 PIK3C2G UGT2B4 WNT7B TRPM4 METAP1 ZNF407 ENPP6 ARID3A IFT57 DRP2 ALG5
ACTR3 TRAF4 PLS3 MBD2 HAS1 ZNF620 GRM6 CRX AP3D1 NFKBIB CHDH KIF1C BCL2L10 PDCL3 CYP27C1 PPARD PPRC1 NAE1 TRIP13 DIP2A TRPC7 DUS1L SLC15A2 PPA1 HIF1A
FBXL5 PHAX CLASRP PCLO ACAT2 ERCC8 DNAJC8 CCND2 IFNA4 TNFRSF8 LBR ABL2 GNPNAT1 CHERP TAMALIN HMMR ABLIM3 SORBS1 OR12D3 AKAP3 EDF1 CASP8AP2 PREPL FDX1 SSX1
ITGB4 MMP21 ULK2 H2AC8 UBAP2 ZNF25 APOC3 HLA-DPA1 PDE7A KCNE1 LOC286297 POC1A GCLM RPS6KA3 STAT3 NKIRAS2 PDE6A PAK2 ADAMTS9 COX8A TNFRSF19 NUDT6 S1PR5 FGFR1 RASL11B
RPS6KL1 USP17L1 CBX6 DHX15 IFNA2 MAPRE2 TCOF1 SLC10A2 ST6GALNAC4 GSK3A ELP4 PDLIM5 GCH1 AKR1B1 PPP4R1L SPRYD7 MDM2 GPX3 ACBD3 HARS1 USP30 NFIC CD151 ADCK5 MIB1
TRAFD1 ATP6V1H TTLL4 IGF2R ANOS1 RAPGEF1 ITGA7 ICAM4 SLC17A7 ETFDH

Decreased fitness (345):
TP53RK, SARDH, MLKL, ATP2C1, LAMP1, MYBPH, ZNF213, MAP2K6, PNLIPRP1, NRAS, ZBTB40, MAPK14, GTF2IRD1, TRIM24, MOCS2, DHH, WHR1, ANKRD29, NME5, AKR7L, ACRBP, MAPK4, A2ML1, AKR7A3, KIF5A,
RASA2, HBE1, LPA, GPR78, CLNK, TRIM45, IRF8, METTL14, PHKA1, MRM2, EPS15, ACTC1, CDK6, NLK, RNF144A, MAPKBP1, RNF145, EAF2, ZCCHC13, CBX2, ZNF43, PLSCR1, SLC5A11, SHC4, ADPRHL1,
SOAT2, RAF1, NOX4, HSD17B2, ADRA2A, IL26, COL7A1, MGAT4C, FOSB, F9, BCOR, AOC3, UGDH, LDHB, SNX15, TBL1XR1, TRIM6, MNX1, CST3, BCAT1, SENP8, CEBPA, ULBP1, ARHGEF3, MAP7D1,
TATDN2, UGT1A5, DYNLL1, FLCN, ZNF676, RHPN1, STX5, ACSL6, CTSC, DCHS2, EOMES, LRCH4, ARL2-SNX15, COL4A2, TFCP2L1, FBXO15, PSME1, TRIM62, HAL, STX1B, AKR7A2, TPK1, PIAS4, MBIP, SERPINA6,
OSGEP, NGB, TAF1A, DCT, DHX38, GABRB3, ZNF281, KCNA1, RAP2C, FAM13A, CDS1, ZBTB25, ZNF497, DHX16, TMLHE, HTR1D, KRT23, AIRE, TSHZ2, ADAM9, ATP5PD, IRF2BP2, METTL4, LUC7L, ZNF708,
TRIM27, FZD9, BBOX1, MADD, TBX21, CDC34, DMAP1, UBE4B, AKR7A2P1, SPTLC2, H1-9P, MEX3D, H4C5, MAP3K12, H2AC6, TNFSF12, PHLPP1, ACOT4, RANBP1, MED9, DECR1, STK17A, CYP2B6, NAMPT, HNRNPH1,
FXYD7, HHAT, GPR155, ACADL, TRPV5, SP1, SLC35A4, KIF5B, ZNF227, ACSL4, GOT2, HK3, PCGF6, PITRM1, HACL1, H3-4, GRIN2B, CPLANE2, FGF17, HOXD13, TUBB4B, TAS2R9, LPAR2, AKAP8, PIP5KL1,
LILRP2, MAP4K3, EP300, SPATA8, CD207, DSG4, PYROXD1, CELF3, NAAA, KDM4A, HDAC8, MTHFD1, NR5A1, NRIP3, MAN2A1, HCAR1, CASP5, CALN1, TOM1, MNAT1, OR7C2, KRT3, CBFB, ZNF138, CHRNG,
PURA, KRT24, MSMO1, DPYS, ERI1, EIF2D, RABL3, FBXW2, CLCA1, HIPK1, GLRX2, ACLY, RSPH1, CD109, ST8SIA6, NFAT5, ZNF728, P3H1, PDCL, PPM1A, CIB4, TUSC1, LOC100506859, MVD, RRAGA,
RASSF3, DLG2, GNPTAB, GAK, PIK3CD, ABHD14A, GAMT, NUP155, SPI1, PCDHGA11, MKRN1, MYB, ADCK1, BUB1B, PLPP4, MUL1, RCOR3, PC, RNF152, MYLK3, MATR3, ADH6, SLC9A8, SLC6A20, PTPRN2,
BCLAF3, PADI3, CNGA1, CARM1, DDX52, ECHS1, DDX5, FRAT1, OR1E1, CUTC, BAG4, INSM1, TMEM234, CETP, OR2L13, SLC5A9, WBP11, PDIK1L, HECTD2, UGT1A3, GAP43, MBD1, MMP28, CCND3, MYBBP1A,
ZNF208, PAQR3, PTCH1, LMO7, GMIP, DDR2, TMEM94, TMPRSS4, TNFRSF10D, EBF2, LEP, TNFRSF17, GBX1, NELL2, CBX4, HSPE1-MOB4, POLR2J4, SYNCRIP, F2RL1, CCNA2, DDX17, OR1S2, MASTL, MELTF, IMPA2,
NEB, UBL3, POU1F1, DNM1P46, SERPINB8, HK2, ZNF81, ZBTB3, ANPEP, KIF17, ZNF560, DCST1, ZNF426, RAPSN, AFG3L1P, RNPEP, D2HGDH, CCDC12, BIRC8, MED19, LIMK2, GYS1, RPL31, PLSCR3, KISS1R,
FOXL2, ST3GAL1, IRF2BP1, NFIB, RNASET2, MED16, CASP14, FBH1, ABCB11, MED26, PSKH1, ADGRF5, PKN1, MSC, LARGE2, ZMIZ1, EGLN1, TAS2R1, KCNJ6, CCNL1

Gene list: THP1
